GO term: fatty-acyl-CoA synthase activity
Species: Gallus gallus
Database: Gene Ontology annotations
Description: Catalysis of the reaction: acetyl-CoA + n malonyl-CoA + 2n NADH + 2n NADPH + 4n H+ = a long-chain acyl-CoA + n CoA + n CO2 + 2n NAD+ + 2n NADP+.
Identifier: GO:0004321
Synonyms: fatty acyl CoA synthase activity
Parent terms: is a acyltransferase activity, transferring groups other than amino-acyl groups
Aspect: molecular function
Evidence codes: IBA biological aspect of ancestor

Genes annotated directly (3):
- ACSM3 (acyl-CoA synthetase medium-chain family member 3): enables, IBA
- ACSM4 (acyl-CoA synthetase medium-chain family member 4): enables, IBA
- ACSM5 (acyl-CoA synthetase medium-chain family member 5): enables, IBA
